Compound: topotecan
Species: Homo sapiens
Database: DSigDB
Evidence: ChEMBL activity

Targets (2):
- AKT1 (AKT serine/threonine kinase 1)
- TOP1 (DNA topoisomerase I)
